Lepus sinensis: curated Gene Ontology annotations
Source: UniProt-GOA
Evidence codes: ISS sequence or structural similarity

mitochondrial inner membrane (cellular component, GO:0005743)
- MT-CYB (Cytochrome b): located in, ISS
